mitochondrion organization (GO:0007005)
Danio rerio, FishEnrichr library GO Biological Process 2018

Set type: genes annotated to a Gene Ontology biological process

Genes (51):
- adgrg6 (adhesion G protein-coupled receptor G6)
- atpaf1 (ATP synthase mitochondrial F1 complex assembly factor 1)
- baxa (BCL2 associated X, apoptosis regulator a)
- baxb (BCL2 associated X, apoptosis regulator b)
- chchd2 (coiled-coil-helix-coiled-coil-helix domain containing 2)
- cox7a1 (cytochrome c oxidase subunit 7A1)
- cox7a2a (cytochrome c oxidase subunit 7A2a)
- cox7a2b (cytochrome c oxidase subunit 7A2b)
- cox7a2l (cytochrome c oxidase subunit 7A2 like)
- dlst (dihydrolipoamide S-succinyltransferase)
- dnaja3a (DnaJ heat shock protein family (Hsp40) member A3a)
- dnaja3b (DnaJ heat shock protein family (Hsp40) member A3b)
- hspd1 (heat shock protein family D (Hsp60) member 1)
- immp2l (inner mitochondrial membrane peptidase subunit 2)
- mffa (mitochondrial fission factor a)
- mffb (mitochondrial fission factor b)
- mfn1a (mitofusin 1a)
- mfn1b (mitofusin 1b)
- miga1 (mitoguardin 1)
- miga2 (mitoguardin 2)
- mtfp1 (mitochondrial fission process 1)
- mtfr2 (mitochondrial fission regulator 2)
- mul2 (mitochondrial E3 ubiquitin protein ligase 2)
- mxa (myxovirus (influenza) resistance A)
- mxb (myxovirus (influenza) resistance B)
- mxc (myxovirus (influenza virus) resistance C)
- mxd (myxovirus (influenza virus) resistance D)
- mxe (myxovirus (influenza virus) resistance E)
- mxf (myxovirus (influenza virus) resistance F)
- mxg (myxovirus (influenza virus) resistance G)
- opa1 (OPA1 mitochondrial dynamin like GTPase)
- pink1 (PTEN induced kinase 1)
- rhot1a (ras homolog family member T1a)
- rhot1b (ras homolog family member T1)
- si:ch1073-174d20
- si:dkey-28e7
- si:dkey-32e23
- si:dkeyp-110c12
- slc25a42 (solute carrier family 25 member 42)
- slc25a46 (solute carrier family 25 member 46)
- slirp (SRA stem-loop interacting RNA binding protein)
- spata18 (spermatogenesis associated 18)
- sqstm1 (sequestosome 1)
- supv3l1 (SUV3-like helicase)
- timm50 (translocase of inner mitochondrial membrane 50 homolog (S. cerevisiae))
- tmem11 (transmembrane protein 11)
- trak2 (trafficking protein, kinesin binding 2)
- usp30 (ubiquitin specific peptidase 30)
- yme1l1a (YME1-like 1a)
- yme1l1b (YME1-like 1b)
- zgc:153993 (zgc:153993)
